Tissue expression cluster 78: Brain - Neuronal signaling
Homo sapiens, Human Protein Atlas

Genes (296):
ACBD7 ADGRA1 ADGRB1 ADISSP ADORA2A AIRE AMBN ANKRD24 ANKRD34B ANKRD63 ANKS1B AP1S1 ARAP2 ARF3 ARHGEF4 ARNT2 ARPP19 ARPP21 ASB3 BAALC BCL11A BCR BEX5 BTBD2 C1orf52
C1QL2 C1QTNF4 C2CD4C C2orf80 CABLES1 CACNA1E CACNA2D3 CACNG4 CACNG8 CALY CAMK2A CAMK2N1 CAMKV CBARP CCDC106 CCDC85B CCM2 CDH4 CDIP1 CDK5 CDKN2D CENPVL1 CENPVL2 CENPVL3 CEP19
CHCHD6 CHN1 CHRM1 CHST1 CIT CKB CNIH2 COL20A1 CORT CPLANE2 CPNE5 CRYBB2 CSAG1 CSPG5 CT45A5 CT45A6 CTXN1 CTXND1 CYP46A1 DACH2 DACT2 DCLK3 DGKZ DIPK1C DLGAP3
DLX1 DLX2 DLX6 DMRTC1 DMRTC1B DMTN DRD1 DRD2 DRD3 DRP2 EFNB3 ENHO ENTREP2 ETNPPL FAM237A FAM81A FAT3 FBXL16 FEZF1 FEZF2 FKBP1B FKBP8 FOXG1 FOXH1 FXYD7
GABRA5 GABRG1 GAD2 GIT1 GNAL GNG7 GPR101 GPR139 GPR149 GPR37L1 GPR52 GPR6 GPR88 GRM3 GSX1 GSX2 GUK1 HABP4 HAP1 HBQ1 HEPACAM HES5 HHIPL1 HPCA HRK
HSD11B1L HSPBP1 HSPH1 HTR1A HTR6 IL17D INSYN2A ITM2C ITPKA JAKMIP1 KCNAB2 KCNF1 KCNG2 KCNH3 KCNH4 KCNIP1 KCNJ4 KCNK4 KCNN1 KCNN3 KCTD13 KCTD17 KCTD4 KHDC1 KHDC1L
KIF5A KIRREL3 KISS1R KLHL35 LAGE3 LAMP5 LBHD2 LHFPL1 LIMK1 LINGO3 LRP1B LRP3 LRRC10B LRRC3B LRRTM1 LRTM2 LY6H LYPD1 LYRM9 MAP1A MAPK3 MARCHF4 MAST3 MATK MED29
MINDY4B MLC1 MMP17 MSANTD1 MT3 NCDN NCS1 NECAB1 NECAB2 NGEF NHLH1 NKAIN3 NKAIN4 NNAT NPY NRGN NSG2 NSMF NTSR2 OLFM2 OR2T8 OTOF PALM PCDH8 PCDHGC3
PCP4L1 PCSK1N PDE1B PDYN PIN1 PITPNC1 PLPPR2 PLPPR3 PNCK PNMA5 PNMA6F PNMA8B PNPLA5 POLR3H POU3F2 POU3F4 PRKCB PRR7 PRRG3 PSD PSD2 PTPN5 RASD2 RASL10A RASL10B
RESP18 RGS14 RGS20 RGS9 RHPN1 RIMS4 RNF208 RNF228 RPRML RTP5 SBF1 SERP2 SFXN5 SGSM2 SHISA7 SIX3 SLC18A3 SLC1A2 SLC1A4 SLC25A18 SLC25A23 SLC32A1 SLC35D3 SLC38A8 SLC7A11
SLC9A7 SMIM10L2B SMIM17 SMIM45 SNN SNPH SNX32 SOWAHA SOX1 SOX11 SOX2 SOX21 SP9 STK32C STOML1 STON2 STUM SV2C SYNDIG1L SYT5 TAC1 TFPT THRA TMEM121 TMEM160
TMEM179 TMEM271 TMEM272 TMEM275 TNK2 TP53BP2 TRIL TSPOAP1 TTYH1 TUNAR TVP23A UCHL1 UCN VAX1 VGF WNT10B YJEFN3 ZMAT4 ZNF428 ZNF771 ZSWIM9
